Organism: Homo sapiens
Source: Probes & Drugs

Targets (19):
- PSMB4 (proteasome 20S subunit beta 4): biochemical pActivity 5.96
- PSMB10 (proteasome 20S subunit beta 10): biochemical pActivity 5.96
- PSMA7 (proteasome 20S subunit alpha 7): biochemical pActivity 5.96
- PSMA2 (proteasome 20S subunit alpha 2): biochemical pActivity 5.96
- PSMB3 (proteasome 20S subunit beta 3): biochemical pActivity 5.96
- PSMA1 (proteasome 20S subunit alpha 1): biochemical pActivity 5.96
- PSMB6 (proteasome 20S subunit beta 6): biochemical pActivity 5.96
- PSMA3 (proteasome 20S subunit alpha 3): biochemical pActivity 5.96
- PSMB7 (proteasome 20S subunit beta 7): biochemical pActivity 5.96
- PSMB9 (proteasome 20S subunit beta 9): biochemical pActivity 5.96
- PSMA6 (proteasome 20S subunit alpha 6): biochemical pActivity 5.96
- PSMA8 (proteasome 20S subunit alpha 8): biochemical pActivity 5.96
- PSMA5 (proteasome 20S subunit alpha 5): biochemical pActivity 5.96
- PSMB11 (proteasome subunit beta 11): biochemical pActivity 5.96
- PSMB5 (proteasome 20S subunit beta 5): biochemical pActivity 5.96
- PSMA4 (proteasome 20S subunit alpha 4): biochemical pActivity 5.96
- PSMB8 (proteasome 20S subunit beta 8): biochemical pActivity 5.96
- PSMB1 (proteasome 20S subunit beta 1): biochemical pActivity 5.96
- PSMB2 (proteasome 20S subunit beta 2): biochemical pActivity 5.96

Compound: PD169424
